# TRIAMTERENE

Organism: Homo sapiens
Source: DGIdb

Targets (18):
- HIF1A (hypoxia inducible factor 1 subunit alpha): DTC
- PPARD (peroxisome proliferator activated receptor delta): DTC
- IDH1 (isocitrate dehydrogenase (NADP(+)) 1): DTC
- JAK2 (Janus kinase 2): DTC
- THRB (thyroid hormone receptor beta): DTC
- ESR1 (estrogen receptor 1): DTC
- SCNN1A (sodium channel epithelial 1 subunit alpha): blocker; ChEMBL, PharmGKB, TEND, TdgClinicalTrial
- SCNN1G (sodium channel epithelial 1 subunit gamma): blocker; ChEMBL, PharmGKB, TEND, TdgClinicalTrial
- CYP1A2 (cytochrome P450 family 1 subfamily A member 2): DTC
- HSPB1 (heat shock protein family B (small) member 1): DTC
- HSD17B10 (hydroxysteroid 17-beta dehydrogenase 10): DTC
- GAA (alpha glucosidase): DTC
- SCNN1B (sodium channel epithelial 1 subunit beta): blocker; ChEMBL, PharmGKB, TEND, TdgClinicalTrial
- NFE2L2 (NFE2 like bZIP transcription factor 2): DTC
- TH (tyrosine hydroxylase): NCI
- SCNN1D (sodium channel epithelial 1 subunit delta): TEND, TdgClinicalTrial
- TP53 (tumor protein p53): DTC
- AR (androgen receptor): DTC
